Refractory cancer
Homo sapiens, Enrichr library DisGeNET

Set type: genes associated with a disease
Resource: https://www.disgenet.org

Genes (176):
ABCB1, ABCC1, ABCC2, ABCG2, ABL1, AKR1B1, AKR1B10, AKT1, ALK, ANXA5, AR, ARHGEF7, ASS1, ASXL1, ATF4, ATG3, ATP6V0C, AURKA, AURKB, BCL2, BCR, BECN1, BIRC5, BMP4, BRCA2,
BSG, CBFA2T2, CD34, CD44, CD47, CDK5, CDK9, CFLAR, CHPT1, CLU, COL11A2, CTSD, CXCR4, CYP1B1, DCK, DDIT4, DHDDS, DKK3, DNASE1, EGFR, EMP1, EPHB2, ERBB2, ERBB3, ERCC1,
ERCC3, ESR1, ESR2, ETS1, EZH2, FGF2, FGFR3, FLT3, FOXM1, FOXO3, FZD1, GGH, GMNN, GSTK1, H4C1, H4C11, H4C12, H4C13, H4C14, H4C15, H4C16, H4C2, H4C3, H4C4, H4C5,
H4C6, H4C8, H4C9, HIF1A, HK2, HSD11B2, HSPB1, HSPB2, HSPB3, HTR3A, IFI27, IFNA1, IFNA13, IL6, ITIH4, KDM5B, KIF22, KIT, KLF10, KLHL1, KRAS, KRT20, LEP, LILRB1, MAP2K1,
MAP2K7, MAPK1, MARCKSL1, MBD2, MCL1, MDM4, MET, MGMT, MIR130A, MIR146A, MIR146B, MIR21, MIR326, MS4A1, MSH3, MTOR, MTTP, MUC16, MVP, NBR1, NCOA1, NFE2L2, NOTCH1, NR3C1, OBP2A,
PARP1, PDGFRA, PDGFRB, PGR, PHB1, PIK3CA, PIK3CB, PIK3CD, PIK3CG, PIK3R1, PIK3R2, PML, PPIA, PPP1R12C, PPP1R13B, PRAM1, PTEN, PTK2B, RAB40B, RAD18, RAF1, RARA, RARB, SEMA6A, SIRT1,
SIRT6, SIX1, SLC25A5, SLC25A6, SLCO6A1, SPHK1, SPP1, SRC, STAT3, STMN1, SYCE1L, TBC1D9, TLR4, TNF, TNFSF10, TP53, TRIM16, TUBB3, TYMP, TYMS, UGCG, WLS, WNT5A, XAB2, YBX1,
ZHX2
